Compounds and their targets, Probes & Drugs
Organism: Homo sapiens

PD120685: UBE2N (biochemical pActivity 4.9); FTL (biochemical pActivity 4.45)
PD120697: UBE2N (biochemical pActivity 4.91)
PD120789: UBE2N (biochemical pActivity 4.93)
PD120597: UBE2N (biochemical pActivity 4.97); GLA (biochemical pActivity 4.35); HTT (biochemical pActivity 4.65)
PD120705: UBE2N (biochemical pActivity 5.01)
PD120573: UBE2N (biochemical pActivity 5.03); AMPC (biochemical pActivity 6.15)
PD120249: UBE2N (biochemical pActivity 5.07); AMPC (biochemical pActivity 5.3)
PD232972: UBE2N (biochemical pActivity 5.11)
PD120245: UBE2N (biochemical pActivity 5.12)
PD120737: UBE2N (biochemical pActivity 5.15); NPC1 (biochemical pActivity 5.5); RAB9A (biochemical pActivity 5.25)
PD120667: UBE2N (biochemical pActivity 5.19)
PD227781: UBE2N (biochemical pActivity 5.5)
ML307: UBE2N (biochemical pActivity 6.11)
AF23: UBR2 (binding agent; biochemical pActivity 7.7)
JYQ88: UCHL1 (biochemical pActivity 4.96); PARK7 (biochemical pActivity 6.92; cellular pActivity 6.76)
WAY-299581: UCHL1 (biochemical pActivity 6.03); UCHL3 (biochemical pActivity 4.64); SKA (biochemical pActivity 5.74)
GK13S: UCHL1 (biochemical pActivity 7.3)
IMP-1710: UCHL1 (inhibitor; biochemical pActivity 7.42; cellular pActivity 6.96)
PD193113: UCHL1 (inhibitor; covalent); REP (inhibitor; covalent)
LDN-57444: UCHL3 (biochemical pActivity 4.6)
LDN-57444: UCHL3 (biochemical pActivity 4.85); UCHL1 (biochemical pActivity 5.6; cellular pActivity 6.4); UCHL5 (biochemical pActivity 4.79)
C527: UCHL3 (biochemical pActivity 5.67); USP1 (biochemical pActivity 6.05); USP19 (biochemical pActivity 6.06)
PD193468: UCHL3 (inhibitor; covalent); UCHL1 (inhibitor; covalent); USP46 (inhibitor; covalent)
VLX-1570: UCHL5 (biochemical pActivity 5.82); USP14 (biochemical pActivity 4.85); CASP3 (biochemical pActivity 6.24)
Cyclopentenylcytosine: UCK1 (biochemical pActivity 4.22)
UCK2 Inhibitor-3: UCK2 (cellular pActivity 4.9)
UCK2 Inhibitor-1: UCK2 (cellular pActivity 5.33)
N-butylgalactonojirimycin: UGCG (biochemical pActivity 5.28)
Genz-123346 free base: UGCG (biochemical pActivity 8.05)
T-690: UGCG (inhibitor; biochemical pActivity 7.82; cellular pActivity 8.36)
OLEANDOMYCIN: UGT1A1 (biochemical pActivity 4.36); UGT1A4 (biochemical pActivity 4.23)
fipravirimat: UGT1A1 (biochemical pActivity 5.41)
AG-270: UGT1A1 (biochemical pActivity 5.96); SLCO1B1 (biochemical pActivity 5.68); MAT2A (inhibitor; biochemical pActivity 7.85; cellular pActivity 7.7)
EPIESTRIOL: UGT1A10 (biochemical pActivity 4.01)
ANASTROZOLE: UGT1A4 (biochemical pActivity 5.33); PDE4D (biochemical pActivity 4.77); CYP19A1 (inhibitor; biochemical pActivity 7.82; cellular pActivity 8.63; drug target)
ISOLONGIFOLOL: UGT2B7 (biochemical pActivity 7.0)
PD086237: UGT2B7 (biochemical pActivity 7.33); UGT2B17 (biochemical pActivity 4.66)
UGT8-IN-1: UGT8 (biochemical pActivity 9.61; cellular pActivity 9.7)
PD167492: UHRF1 (biochemical pActivity 4.68)
PD195683: UIDA (biochemical pActivity 6.18)
